Organism: Rattus norvegicus
Source: Rat Genome Database disease ontology annotations
Evidence codes: ISO sequence orthology

Genes annotated directly (1):
- Kars1 (lysyl-tRNA synthetase 1): ISO from OMIM; ISO from ClinVar PMID:23596069

Disease: LEUKOENCEPHALOPATHY, PROGRESSIVE, INFANTILE-ONSET, WITH OR WITHOUT DEAFNESS
This disease is an autosomal recessive complex neurodegenerative disorder with onset of symptoms in infancy or early childhood. Affected individuals show episodic regression with progressive motor deterioration resulting in spastic tetraplegia and loss of ambulation, as well as impaired intellectual development with poor or absent speech. Brain imaging shows deep white matter abnormalities consistent with a progressive leukoencephalopathy. Laboratory studies show increased serum lactate and deficiencies of mitochondrial respiratory chain complexes, consistent with global mitochondrial dysfunction.
Identifier: DOID:9000305
Synonyms: LEPID
Parent terms: is a Leukoencephalopathies; is a Deafness
